Organism: Mus musculus
Source: miEAA, GO Annotations indirect mature

microRNAs (1):
- mmu-let-7b-5p

microRNA set: cellular detoxification of hydrogen peroxide (GO:0061692)
